response to interleukin-2
Rattus norvegicus, Gene Ontology annotations

Any process that results in a change in state or activity of a cell or an organism (in terms of movement, secretion, enzyme production, gene expression, etc.) as a result of an interleukin-2 stimulus.

Identifier: GO:0070669
Synonyms: response to IL-2
Parent terms: is a response to cytokine
Child terms with annotated genes: cellular response to interleukin-2 (10)
Aspect: biological process
Evidence codes: ISO sequence orthology; ISS sequence or structural similarity

Genes annotated directly (2):
- Cited1 (Cbp/p300 interacting transactivator with ED-rich tail 1): involved in, ISS; ISO
- Stat5b (signal transducer and activator of transcription 5B): acts upstream of or within, ISO

Further genes annotated to more specific terms (10):
- Il2rg (interleukin 2 receptor subunit gamma)
- Cdc5l (cell division cycle 5-like)
- Stat3 (signal transducer and activator of transcription 3)
- Cpd (carboxypeptidase D)
- Stat5a (signal transducer and activator of transcription 5A)
- Il2ra (interleukin 2 receptor subunit alpha)
- Jak1 (Janus kinase 1)
- Jak3 (Janus kinase 3)
- Il2 (interleukin 2)
- Il2rb (interleukin 2 receptor subunit beta)
